Drugs and their targets in the Therapeutic Target Database (DSigDB)
Organism: Homo sapiens

CHEMBL263969: inhibitor of CCKAR, CCKBR
CHEMBL2062144: inhibitor of CCKAR, CCKBR
PD-170292: agonist of CCKAR, CCKBR; drug s of CCKAR, CCKBR
CHEMBL405192: inhibitor of CCKAR, CCKBR
CCK-Opioid Peptide, 10: inhibitor of CCKAR, CCKBR
CHEMBL169615: inhibitor of CCKAR, CCKBR
CCK-Opioid Peptide, 7: inhibitor of CCKAR, CCKBR
CHEMBL335914: inhibitor of CCKAR, CCKBR
CHEMBL386212: inhibitor of CCKAR, CCKBR
CHEMBL169616: inhibitor of CCKAR, CCKBR
CCK-Opioid Peptide, 11: inhibitor of CCKAR, CCKBR
CHEMBL337661: inhibitor of CCKAR, CCKBR
L 365260: inhibitor of CCKAR, CCKBR, KCNQ1
CHEMBL442483: inhibitor of CCKBR
CCK-Opioid Peptide, 3: inhibitor of CCKBR
gv 150013: antagonist of CCKBR
Cholecystokinin-9: inhibitor of CCKBR
CHEMBL333081: antagonist of CCKBR
CCK-Opioid Peptide, 15: inhibitor of CCKBR
Ceruletide: agonist of CCKBR; drug s of CCKBR
Cam 1189: antagonist of CCKBR
Spiroglumide: antagonist of CCKBR
CCK-Opioid Peptide, 6: inhibitor of CCKBR
CHEMBL171806: inhibitor of CCKBR
CHEMBL217957: inhibitor of CCKBR
CCK-Opioid Peptide, 5: inhibitor of CCKBR
CCK-Opioid Peptide, 4: inhibitor of CCKBR
Peptavlon: agonist of CCKBR; drug s of CCKBR
300816-15-3: antagonist of CCR2; multitarget of CCR2, CCL2; drug s of CCR2, CCL2; inhibitor of CCL2
BX471: inhibitor of CCR1
CHEMBL264085: inhibitor of CCR1
18-HYDROXYASCOMYCIN: antagonist of CCR1; drug s of CCR1
BX471 hydrochloride: antagonist of CCR1; inhibitor of CCR1
Cosalane: inhibitor of CCR1
NSC-651016: inhibitor of CCR2
CHEMBL512094: inhibitor of CCR2
SureCN12849253: inhibitor of CCR2
RFI-641: antagonist of CCR2; drug s of CCR2
Meglitinide: antagonist of CCR2; drug s of CCR2
SureCN195373: inhibitor of CCR2
